# Infant Acute Undifferentiated Leukemia

Organism: Homo sapiens
Source: DisGeNET, all sources
Class: Neoplastic Process

Score 0.1 to 0.3 (1):
- SET (SET nuclear proto-oncogene)

Score below 0.1, mostly text-mined (13):
- MPO (myeloperoxidase)
- DEK (DEK proto-oncogene)
- ABL1 (ABL proto-oncogene 1, non-receptor tyrosine kinase)
- ANPEP (alanyl aminopeptidase, membrane)
- BCR (BCR activator of RhoGEF and GTPase)
- CD34 (CD34 molecule)
- EPO (erythropoietin)
- ERG (ETS transcription factor ERG)
- NR3C1 (nuclear receptor subfamily 3 group C member 1)
- IGFBP7 (insulin like growth factor binding protein 7)
- KIT (KIT proto-oncogene, receptor tyrosine kinase)
- NUP214 (nucleoporin 214)
- BAALC (BAALC binder of MAP3K1 and KLF4)

UMLS: C4288892
